Zfp729b (zinc finger protein 729b)
Mus musculus, DoRothEA, low-confidence levels D and E

Confidence scale: A (highest, curated) to E (lowest, predicted from motifs or co-expression)

Confidence E, positive mode of regulation (210):
Btf3l4, Pdik1l, Tdp2, Topors, Ppp1r3d, Gtf2h1, Akap10, Jrkl, Smarcad1, Utp23, Adnp, Mfap3, Slc30a5, Gtf3c3, Usf3, Tfb2m, Mtdh, Abraxas2, Apc, Zfp780b, Zfp317, Nemf, Gatc, Klhl8, Ap3m1,
Lrif1, Dclre1c, Manea, Fbxo45, Mphosph10, Crnkl1, Txndc12, Mterf1a, Zfp654, Psen1, Asnsd1, Tfip11, Scyl3, Txndc9, AI597479, Aggf1, BC005537, Cdkn2aip, Vcpip1, Ttf1, Psmd5, Rp2, Wdr53, Coil, Trappc8,
4930453N24Rik, Tmx1, Airim, Wdcp, Socs6, Zbtb6, Trmt5, Taf5, Elf1, Cnot8, Mtif2, Zfy2, Rpl7l1, Zfp180, Zfp661, Zfp112, Smc3, Msl2, 6030458C11Rik, Gtf3c4, Pdcl, Tmem209, Cnot7, D16Ertd472e, Snx2,
Esco1, Mkks, Trip11, Dbt, Dbr1, Lratd2, Fbxl3, AW549877, Cdk19, Txnl4b, Palb2, Cep76, Golga5, Topbp1, Rnf6, Ppm1d, Kctd18, Ncbp2, Ranbp6, Gcc1, Trpm7, Dnajc14, Mettl18, Cdc23, Mcmbp,
Slu7, Zfp322a, Fbxo28, Asb7, Llph, Zfp398, Mrfap1, Etaa1, Tigd2, Utp25, Zfp78, Larp7, Sprtn, Tfam, Brox, Zkscan3, Pank2, Cpsf3, Fastkd3, Tmem184c, Dcph1, Mat2b, Cdc40, Tgs1, Gtf2e1,
Zfp518b, Ddx20, Rbbp5, Usp1, Ctr9, Tasor, Eif5, Nkapd1, Kansl2, Card6, Cbll1, Dis3, Virma, Klhl20, Nfxl1, Slc30a6, Rest, Snx6, Smcr8, Resf1, Ankrd49, Zfp65, Zc3h13, Brap, Tgfbr2,
Upf2, Ppp4r3b, Mtf1, Gpatch11, Phax, Irak4, Commd8, Zfp646, Cyb5r4, Api5, Klhl9, Zfy1, Cul2, Prdm4, Rfwd3, Usp8, Mterf1b, Zfp790, Zfp277, Helq, Asxl2, Dlat, Ifnar1, Sike1, Spty2d1,
Homez, Cstf1, Ints10, Pggt1b, Noa1, Champ1, Appl1, Zfp260, Zscan12, Klhl28, Mob1a, 1600012H06Rik, Bbs12, Exoc8, Gtpbp10, Gmeb1, Zbtb24, Zfp623, Vta1, Dnajb14, Nol8, Zkscan4, Yipf5, Zfp39, Senp1,
Kdm5a, Aste1, Spast, Nol11, Zfp830, Bbs10, Obi1, Parp4, Ccdc43, Zscan29
